sprengel anomaly
Homo sapiens, Harmonizome dataset HPO Gene-Disease Associations

A congenital skeletal deformity characterized by the elevation of one scapula (thus, one scapula is located superior to the other). (Human Phenotype Ontology, HP_0000912)

Link: http://compbio.charite.de/hpoweb/showterm?id=HP:0000912
Set type: phenotype
Association: gene-phenotype associations by mapping disease genes to disease phenotypes
Measurement: association by data aggregation

Genes (36):
- ACTB (actin beta)
- BRAF (B-Raf proto-oncogene, serine/threonine kinase)
- CCDC8 (coiled-coil domain containing 8 subunit of 3M complex)
- COL11A1 (collagen type XI alpha 1 chain)
- COL11A2 (collagen type XI alpha 2 chain)
- COL2A1 (collagen type II alpha 1 chain)
- COL3A1 (collagen type III alpha 1 chain)
- CUL7 (cullin 7)
- EFNB1 (ephrin B1)
- EYA1 (EYA transcriptional coactivator and phosphatase 1)
- GDF3 (growth differentiation factor 3)
- GDF6 (growth differentiation factor 6)
- GPX4 (glutathione peroxidase 4)
- HNF1B (HNF1 homeobox B)
- HSPG2 (heparan sulfate proteoglycan 2)
- LHX1 (LIM homeobox 1)
- LMX1B (LIM homeobox transcription factor 1 beta)
- MEOX1 (mesenchyme homeobox 1)
- NPR2 (natriuretic peptide receptor 2)
- NSDHL (NAD(P) dependent 3-beta-hydroxysteroid dehydrogenase NSDHL)
- OBSL1 (obscurin like cytoskeletal adaptor 1)
- PAX1 (paired box 1)
- PAX3 (paired box 3)
- PTCH1 (patched 1)
- PTCH2 (patched 2)
- PTPN11 (protein tyrosine phosphatase non-receptor type 11)
- RAF1 (Raf-1 proto-oncogene, serine/threonine kinase)
- SEPTIN9 (septin 9)
- SLC35D1 (solute carrier family 35 member D1)
- SOX9 (SRY-box transcription factor 9)
- SUFU (SUFU negative regulator of hedgehog signaling)
- TBX3 (T-box transcription factor 3)
- TBX5 (T-box transcription factor 5)
- TBX6 (T-box transcription factor 6)
- THRB (thyroid hormone receptor beta)
- TMCO1 (transmembrane and coiled-coil domains 1)
